# abnormal action potential

Organism: Rattus norvegicus
Source: Rat Genome Database, Mammalian Phenotype annotations

change in the electric response of a nerve or other excitable tissue to its stimulation

Genes whose perturbation gives this phenotype (1):
- Mecp2 (methyl CpG binding protein 2): PMID:27313794

Further genes annotated to more specific terms (1):
- Scn9a (sodium voltage-gated channel alpha subunit 9)

Identifier: MP:0005402
Parent terms: is a abnormal nervous system electrophysiology
Child terms with annotated genes: impaired ability to fire action potentials (1)
